Disease: Serum HDL cholesterol measurement
Species: Homo sapiens
Database: DisGeNET, all sources
UMLS: C0428472
Class: Laboratory Procedure

Score 0.1 to 0.3 (283):
ABCA1, AOC1, ACADS, ACHE, ADRA1A, ADRB3, ACAN, AGT, AGTR2, ALOX5AP, AMPD3, APOB, APOC1, APOC4, APP, ARG1, ARHGAP6, ARNT, ARRB1, ATM, ATP1A2, ATP2A2, ATP6V1B1, BCL2, BCL3,
BMPR2, CAPN5, MYRF, TMEM258, CACNA1C, CASP9, CD22, CD36, SCARB1, CD44, CDKN2A, CEBPB, CETP, ABCC2, CNR1, COL4A1, COMT, CPS1, CRKL, CRMP1, NCAN, CTH, CYP2B6, CYP27A1, DBH,
DHCR7, DLG3, TRDMT1, EDN3, CELSR2, ESR1, ESR2, EVC, F2, F2RL1, F5, F7, FDFT1, AFF2, FPR3, GALNT2, GCH1, GNAI2, NR3C1, GSK3B, HGF, NRG1, HMBS, HMOX1, HNF4A,
ICAM1, IGF1, IL1RN, IL2RB, IL6, IL6R, IL6ST, IL10RA, IL10RB, IL15, IRF3, KDR, LCAT, LIPC, FADS1, LPA, LPL, LRP1, LYN, SMAD4, MEFV, MMP3, MMP13, MSRA, MYBPC3,
NCAM1, NFATC3, NFKB1, NOS1, NOS2, NOTCH3, NPC1, OMP, P2RY2, PDE2A, PDE3A, PGR, PIK3CA, PLAUR, PLTP, PPARA, PPARD, PPARG, PRKAR2A, MAP2K6, PSKH1, PSMB10, PTEN, NECTIN2, REN,
RORA, RPS24, RXRA, SELP, SGCD, SLC1A7, SLC2A5, SLC6A4, SLC12A4, SLC16A1, STAT6, SYN1, HNF1B, TGFBR1, THBD, TIMP3, TLR1, TNNC2, TP53, TRAF2, TRH, TRPS1, TYMS, UBC, UBE2L3,
VCL, VIL1, WNT2B, ZFAND5, LRP8, ALMS1, CUBN, ANP32A, SYN3, MADD, RIPK1, PABPC4, ALDH1A2, NR1I2, PER3, ZPR1, NOL3, BAZ1B, SOCS6, LIPG, FADS2, MED23, PGS1, BAG4, GABBR2,
CLOCK, NCOR1, NOS1AP, ABCC5, NR1H3, NAMPT, FAM13A, SUGP2, RBM6, RBM5, NUTF2, ABCC4, ABCA8, NOD1, TOMM40, HYOU1, ATG7, CORIN, NRG3, FAF1, POLR3A, ADAMTS6, MGLL, COBLL1, NTNG1,
R3HDM2, SNX13, STAB1, DNAJC13, SIK3, CABIN1, PLA2G15, CADM1, OSBP2, VAX2, POU2F3, TBL2, SERP1, LSM1, HPGDS, SETD2, MLXIPL, METTL25B, ANGPTL4, PRKAG2, ARL15, CDKAL1, DUS2, SBNO1, SMPD3,
IL17RB, SOX6, VPS11, ANGPTL8, MMP26, FMN2, AKR1B10, PDXP, STARD9, DOCK6, FANCM, PCIF1, SLC39A8, ABCG4, DPEP2, DPEP3, FTO, PDGFD, CMIP, GFOD2, KCTD10, EIF2A, TEX35, TMEM117, DGAT2,
ZNF577, BUD13, PLCD4, STARD13, ARMC6, MYOCD, TIRAP, SORCS1, APOA5, GSTO2, RFLNA, ZNF664, TTC39B, MARCHF8, DAGLB, ADGRD1, MYO1H, HECTD4, SLC25A42, MMAB, RAB15, PCNX3, C1orf220, LINC01344, GGNBP1,
WTAPP1, CPB2-AS1, CHURC1-FNTB, APOC4-APOC2, STARD13-AS, ATP6V1B1-AS1, LIPC-AS1, LINC02702
